Organism: Homo sapiens
Source: KEA3, STRING.bind library
Content: physical partners from STRING

Interacting proteins (18):
RHOA RAC3 PKN1 H2BC12L AKT1 PKN3 RAC1 RHOD MAP3K2 PDPK1 H2BC12 RHOC RHOB CDC42 S100A8 APPL1 TAB1 RAC2

Kinase: PKN2 (protein kinase N2)
